GOBP_ALDOSTERONE_BIOSYNTHETIC_PROCESS
Mus musculus, MSigDB 2026.2.Mm, GO biological process

aldosterone biosynthetic process

Exact source: GO:0032342

Members (11):
- Bmp2 (bone morphogenetic protein 2)
- Bmp5 (bone morphogenetic protein 5)
- Bmp6 (bone morphogenetic protein 6)
- Cacna1h (calcium channel, voltage-dependent, T type, alpha 1H subunit)
- Clcn2 (chloride channel, voltage-sensitive 2)
- Cyp11b1 (cytochrome P450, family 11, subfamily b, polypeptide 1)
- Cyp11b2 (cytochrome P450, family 11, subfamily b, polypeptide 2)
- Dab2 (disabled 2, mitogen-responsive phosphoprotein)
- Dkk3 (dickkopf WNT signaling pathway inhibitor 3)
- Rest (RE1-silencing transcription factor)
- Wnt4 (WNT family member 4)
